# MAPK Cascade

Organism: Mus musculus
Source: miEAA, miRPathDB WikiPathways mature

microRNAs (3):
mmu-miR-143-3p mmu-miR-21a-5p mmu-miR-18b-5p
